positive regulation of smoothened signaling pathway
Canis lupus familiaris, Gene Ontology annotations

Any process that activates or increases the frequency, rate or extent of smoothened signaling.

Identifier: GO:0045880
Synonyms: positive regulation of hedgehog signaling pathway; positive regulation of hh signaling pathway; positive regulation of smoothened signalling pathway; up regulation of smoothened signaling pathway; up-regulation of smoothened signaling pathway; upregulation of smoothened signaling pathway
Parent terms: is a regulation of smoothened signaling pathway; is a positive regulation of signal transduction
Regulates: positively regulates smoothened signaling pathway
Aspect: biological process
Evidence codes: IBA biological aspect of ancestor; IEA electronic annotation; ISS sequence or structural similarity

Genes annotated directly (3):
- CCDC66 (coiled-coil domain containing 66): involved in, IEA; ISS
- DRC4 (dynein regulatory complex subunit 4): involved in, IBA
- TUBD1 (tubulin delta 1): involved in, ISS; IEA

Genes annotated directly: involved in, IEA (21):
- DCDC2 (doublecortin domain containing 2)
- ULK4 (unc-51 like kinase 4)
- SMURF2 (SMAD specific E3 ubiquitin protein ligase 2)
- GAS1 (growth arrest specific 1)
- HSD11B2 (hydroxysteroid 11-beta dehydrogenase 2)
- SMO (smoothened, frizzled class receptor)
- SFRP1 (secreted frizzled related protein 1)
- SETD7 (SET domain containing 7, histone lysine methyltransferase)
- MAPK1 (mitogen-activated protein kinase 1)
- STK36 (serine/threonine kinase 36)
- ULK3 (unc-51 like kinase 3)
- TXNDC15 (thioredoxin domain containing 15)
- HHAT (hedgehog acyltransferase)
- CDK1 (cyclin dependent kinase 1)
- DYRK2 (dual specificity tyrosine phosphorylation regulated kinase 2)
- TMEM216 (transmembrane protein 216)
- PDCL (phosducin like)
- ARRB2 (arrestin beta 2)
- EVC (EvC ciliary complex subunit 1)
- CDON (cell adhesion associated, oncogene regulated)
- GRK2 (G protein-coupled receptor kinase 2)
